# regulation of ceramide biosynthetic process

Organism: Homo sapiens
Source: Gene Ontology annotations
Aspect: biological process
Evidence codes: IDA direct assay; IEA electronic annotation

Any process that modulates the frequency, rate or extent of a ceramide biosynthetic process.

Genes annotated directly (3):
- PRKCD (protein kinase C delta): involved in, IDA PMID:17303575
- PAQR4 (progestin and adipoQ receptor family member 4): involved in, IDA PMID:32291319; IDA PMID:38961186; IEA
- SAMD8 (sterile alpha motif domain containing 8): involved in, IDA PMID:19506037

Further genes annotated to more specific terms (11):
ORMDL1, ORMDL3, SGMS1, GLTP, ENPP7, ORMDL2, SPHK1, SPHK2, PRKAA1, SIRT3, PLA2G6

Identifier: GO:2000303
Synonyms: regulation of ceramide anabolism; regulation of ceramide biosynthesis; regulation of ceramide formation; regulation of ceramide synthesis
Parent terms: is a regulation of sphingolipid biosynthetic process
Regulates: regulates ceramide biosynthetic process
Child terms with annotated genes: regulation of glucosylceramide biosynthetic process (3); negative regulation of ceramide biosynthetic process (5); positive regulation of ceramide biosynthetic process (5)
